Organism: Homo sapiens
Source: Harmonizome dataset HMDB Metabolites of Enzymes
Set type: metabolite
Association: protein-metabolite associations by manual literature curation
Measurement: association by literature curation

Genes (80):
ATP8A2 PITPNM1 PIGW PISD PIK3CA PIGV PLCH1 PTDSS1 PLCB1 ATP10A PLCD3 INPP5D ATP11A ATP11C ATP8A1 PLTP PIGN ACAP1 PIGG PLCG2 PIGL PLEKHA8 PLCZ1 PIGZ ATP8B4
PIGF PIGH TPTE2 PITPNC1 PLCE1 PIGX PLSCR2 PIP4P1 PTDSS2 PIK3C3 PIP4P2 PLCXD3 PREX1 PLCG1 PLCB3 PLA1A PIGA PIGB PLCB2 ATP9A PIGU PLSCR3 PLCD4 PIGQ PTEN
PLCXD1 PIK3CG ATP8B2 ATP10D INPPL1 PLCD1 ATP8B3 PIGO ATP10B PITPNA PITPNM3 PIGT PIGM PLSCR1 ATP8B1 PIK3CD PIGC PIGS PLCH2 ATP11B CAVIN2 ASAP1 PIK3CB PLSCR5 PLCXD2
PITPNM2 PLSCR4 PITPNB PIGY PLCB4

Gene set: Phosphatidylinositol-3,4,5-trisphosphate
Link: http://www.hmdb.ca/metabolites/HMDB04249
